Ubiquitin-conjugating enzyme, active site
Homo sapiens, Harmonizome dataset InterPro Predicted Protein Domain Annotations

Link: https://www.ebi.ac.uk/interpro/entry/IPR023313
Set type: protein domain
Association: protein-protein domain associations by sequence similarity to domain signatures
Measurement: association by computational motif search

Genes (25):
CDC34 UBE2A UBE2B UBE2C UBE2D1 UBE2D2 UBE2D3 UBE2D4 UBE2E1 UBE2E2 UBE2E3 UBE2F UBE2G1 UBE2G2 UBE2H UBE2I UBE2K UBE2L3 UBE2L6 UBE2M UBE2N UBE2R2 UBE2S UBE2T UBE2U
